gga-miR-1687-3p
Gallus gallus, miRDB v6.0

Method: targets predicted by MirTarget, scored from 50 to 100; a score above 80 is most likely real

Predicted targets, score 80 to 90 (80):
- ACD (adrenocortical dysplasia homolog)
- ANKLE2 (ankyrin repeat and LEM domain containing 2)
- ANTXR2 (ANTXR cell adhesion molecule 2)
- ASB14 (ankyrin repeat and SOCS box containing 14)
- CAPN9 (calpain 9)
- CCDC42 (coiled-coil domain containing 42)
- CCDC85C (coiled-coil domain containing 85C)
- CD164 (CD164 molecule)
- CDC42BPA (CDC42 binding protein kinase alpha)
- CDV3 (CDV3 homolog)
- CLNK (cytokine dependent hematopoietic cell linker)
- CMC1 (C-X9-C motif containing 1)
- CNOT2 (CCR4-NOT transcription complex subunit 2)
- CNOT8 (CCR4-NOT transcription complex subunit 8)
- CNTRL (centriolin)
- DACH1 (dachshund family transcription factor 1)
- ELFN1 (extracellular leucine rich repeat and fibronectin type III domain containing 1)
- EMILIN2 (elastin microfibril interfacer 2)
- EPS8 (epidermal growth factor receptor pathway substrate 8)
- FAM76B (family with sequence similarity 76 member B)
- FAM78A (family with sequence similarity 78 member A)
- GALNT15 (polypeptide N-acetylgalactosaminyltransferase 15)
- GPALPP1 (GPALPP motifs containing 1)
- GSTCD (glutathione S-transferase C-terminal domain containing)
- GUSB (glucuronidase beta)
- H3-3A (H3.3 variant histone A)
- H6PD (hexose-6-phosphate dehydrogenase (glucose 1-dehydrogenase))
- HECTD1 (HECT domain E3 ubiquitin protein ligase 1)
- HIP1 (huntingtin interacting protein 1)
- HS3ST3A1 (heparan sulfate-glucosamine 3-sulfotransferase 3B1)
- HTR1B (5-hydroxytryptamine receptor 1B)
- IGDCC3 (immunoglobulin superfamily DCC subclass member 3)
- KIF26A (kinesin family member 26A)
- LLGL1 (LLGL1, scribble cell polarity complex component)
- LNX1 (ligand of numb-protein X 1)
- LOC100859549 (sulfate transporter-like)
- LOC769000 (mothers against decapentaplegic homolog 2-like)
- LOC771545 (tyrosine-protein phosphatase non-receptor type substrate 1-like)
- LOC772017 (kelch repeat-containing protein 2-like)
- MAVS (mitochondrial antiviral signaling protein)
- MGEA5 (meningioma expressed antigen 5 (hyaluronidase))
- MPEG1 (macrophage expressed 1)
- MTERF2 (mitochondrial transcription termination factor 2)
- MTMR2 (myotubularin related protein 2)
- MYLK (myosin light chain kinase)
- NFE2L1 (nuclear factor, erythroid 2 like 1)
- NFIB (nuclear factor I B)
- NHLH1 (nescient helix-loop-helix 1)
- P2RY14 (purinergic receptor P2Y, G-protein coupled, 14)
- PANK4 (pantothenate kinase 4)
- PANX1 (pannexin 1)
- PAX7 (paired box 7)
- PCYT1B (phosphate cytidylyltransferase 1, choline, beta)
- PDE3A (phosphodiesterase 3A)
- PDE7A (phosphodiesterase 7A)
- PLAGL2 (PLAG1 like zinc finger 2)
- POLR2L (RNA polymerase II subunit L)
- PPP4R3A (protein phosphatase 4 regulatory subunit 3A)
- PPTC7 (PTC7 protein phosphatase homolog)
- PRDM16 (PR/SET domain 16)
- PRPS1L1 (phosphoribosyl pyrophosphate synthetase 1-like 1)
- RETREG3 (reticulophagy regulator family member 3)
- RPRD1B (regulation of nuclear pre-mRNA domain containing 1B)
- SEC62 (SEC62 homolog, preprotein translocation factor)
- SLC22A15 (solute carrier family 22 member 15)
- SLC30A7 (solute carrier family 30 member 7)
- SMYD3 (SET and MYND domain containing 3)
- STAG1 (stromal antigen 1)
- SUPT7L (SPT7-like STAGA complex gamma subunit)
- SZRD1 (SUZ RNA binding domain containing 1)
- TMC5 (transmembrane channel like 5)
- TMCO4 (transmembrane and coiled-coil domains 4)
- TMOD1 (tropomodulin 1)
- TMTC4 (transmembrane and tetratricopeptide repeat containing 4)
- TSHZ1 (teashirt zinc finger homeobox 1)
- VCAM1 (vascular cell adhesion molecule 1)
- VSIG10 (V-set and immunoglobulin domain containing 10)
- WDR27 (WD repeat domain 27)
- WDR37 (WD repeat domain 37)
- ZDHHC23 (zinc finger DHHC-type containing 23)

Predicted targets, score 90 to 100 (38):
ABHD3, ADAM10, ARL3, B4GALT6, BIVM, CALN1, CARMIL1, CLSPN, CMTM7, CMTR1, DCX, DDC, DDX3X, FBXO11, FUBP1, HIST1H2B5L, KREMEN1, LIPA, MAPK4, MPPE1, NAT8L, OSTM1, PDZK1IP1, PHF20L1, PPM1E,
RAD51B, RAP1B, SEL1L, SLC6A6, SP4, SPIN1, SRPK2, SSBP2, TNS3, TPGS2, TTC1, VIM, XKR6

Transcript models since retired from RefSeq, score 80 or more (49):
- XM_004939071
- XM_004939768
- XM_015280091
- XM_015291913
- XM_015282478
- XM_015293097
- XM_015280077
- XM_004935144
- XM_004936027
- XM_015291907
- XM_015284226
- XM_015276569
- XM_015279184
- XM_015293770
- XM_015285529
- XM_015289726
- XM_015298359
- XM_015297698
- XM_015294541
- XM_015277561
- XM_015297033
- XM_004939343
- XM_004947485
- XM_015294540
- XM_004947706
- XM_015285528
- XM_015288634
- XM_004935549
- XM_015283456
- XM_015296458
- XM_003641852
- XM_015283457
- XM_015282469
- XM_015285530
- XM_015280079
- XM_015275382
- XM_417632
- XM_015289832
- XM_015291850
- XM_015286220
- XM_015286879
- XM_015282470
- XM_015287720
- XM_015278496
- XM_015280081
- XM_015280082
- XM_015280240
- XM_004948302
- XM_015293090
